# vasopressin receptor activity (GO:0005000)

Organism: Mus musculus
Source: miEAA, GO Annotations indirect mature

microRNAs (18):
mmu-miR-1187 mmu-miR-185-5p mmu-miR-297a-5p mmu-miR-3473a mmu-miR-466a-5p mmu-miR-466d-5p mmu-miR-466e-5p mmu-miR-466h-5p mmu-miR-466i-5p mmu-miR-466j mmu-miR-466k mmu-miR-466l-5p mmu-miR-466m-5p mmu-miR-466n-5p mmu-miR-466p-5p mmu-miR-5098 mmu-miR-669m-5p mmu-miR-882
